RO4582641-000
Homo sapiens, Probes & Drugs

Targets (10):
- CSNK2A3 (casein kinase 2 alpha 3): inhibitor; biochemical pActivity 6.85
- DYRK1A (dual specificity tyrosine phosphorylation regulated kinase 1A): inhibitor; biochemical pActivity 6.45
- AAK1 (AP2 associated kinase 1): inhibitor; biochemical pActivity 7.05
- CSNK2A1 (casein kinase 2 alpha 1): inhibitor; biochemical pActivity 6.85
- CLK4 (CDC like kinase 4): inhibitor; biochemical pActivity 6.23
- CLK1 (CDC like kinase 1): inhibitor; biochemical pActivity 7.1
- CDKL5 (cyclin dependent kinase like 5): inhibitor; biochemical pActivity 5.82
- CSNK2A2 (casein kinase 2 alpha 2): inhibitor; biochemical pActivity 6.78
- RIPK2 (receptor interacting serine/threonine kinase 2): inhibitor; biochemical pActivity 6.25
- PRKX (protein kinase cAMP-dependent X-linked catalytic subunit): inhibitor; biochemical pActivity 5.72
